Organism: Homo sapiens
Source: Enrichr library PFOCR Pathways 2023
Set type: genes read from a pathway figure of a published paper
Resource: https://pfocr.wikipathways.org/

Genes (14):
FBXW7 EGR1 DNMT1 BAX RAC1 KLF5 MYC C3 S100A8 YAP1 LPA CDK4 S100A9 HIF1A

Gene list: PMC7933973 F1
Study: PMC7933973
